endochondral bone
Mus musculus, Alliance of Genome Resources curated wild-type expression

Identifier: EMAPA:35304
Parent terms: is a bone tissue
Child terms with annotated genes: hypertrophic cartilage zone (8)
Aspect: anatomical structure

Genes expressed here (7):
- Thbs1 (thrombospondin 1): (TS26, RNA in situ) PMID:8400410
- Runx1 (runt related transcription factor 1): (TS28, knock-in reporter) PMID:12811823
- Hspg2 (perlecan (heparan sulfate proteoglycan 2)): (TS26, immunohistochemistry) PMID:18589009
- Pthlh (parathyroid hormone-like peptide): (TS26, RNA in situ) PMID:8895385
- Ceacam1 (CEA cell adhesion molecule 1): (TS27, RNA in situ) PMID:2133556
- Thbs3 (thrombospondin 3): (TS26, RNA in situ) PMID:8400410
- Chd9 (chromodomain helicase DNA binding protein 9): (TS28, RT-PCR) PMID:16419031

Further genes annotated to more specific terms (8):
Col10a1, Clec3a, Slc10a7, Osmr, Ihh, Mgp, Col2a1, Ucma
